Gene set: insulin-like growth factor receptor binding
Species: Homo sapiens
Database: Harmonizome dataset GO Molecular Function Annotations 2023
Description: Interacting selectively and non-covalently with the insulin-like growth factor receptor. (Gene Ontology, GO_0005159)
Link: http://amigo.geneontology.org/amigo/term/GO:0005159
Set type: molecular function
Association: gene-molecular function associations from curated gene annotations
Measurement: association by literature curation

Genes (14):
ARRB1 GNAS IGF1 IGF2 INS INSL4 INSR IRS1 PIK3R1 SHC1 SOCS1 SOCS2 YWHAG YWHAH
